embryonic midgut chamber
Drosophila melanogaster, Alliance of Genome Resources curated wild-type expression

Chamber of the developing midgut that is a transient subdivision along its length resulting from circumferential constrictions of the embryonic midgut between stages 15 and mid-stage 16.

Identifier: FBbt:00005628
Parent terms: is a gut section; part of fused midgut primordium
Child terms with annotated genes: embryonic midgut chamber 1 (1); embryonic midgut chamber 4 (1)

Genes expressed here (207):
- CG2811: (embryonic stage 13, RNA in situ); (embryonic stage 15, RNA in situ); 2 more
- Aldh: (embryonic stage 14, RNA in situ); (embryonic stage 16, RNA in situ); 2 more
- speck: (embryonic stage 13, RNA in situ); (embryonic stage 16, RNA in situ); 2 more
- P32: (embryonic stage 14, RNA in situ); (embryonic stage 15, RNA in situ); 2 more
- Lfg: (embryonic stage 15, RNA in situ); (embryonic stage 13, RNA in situ); 2 more
- vnd: (embryonic stage 14, RNA in situ); (embryonic stage 13, RNA in situ); 2 more
- mRpL14: (embryonic stage 14, RNA in situ); (embryonic stage 16, RNA in situ); 2 more
- Dhrs4: (embryonic stage 14, RNA in situ); (embryonic stage 16, RNA in situ); 2 more
- Dph5: (embryonic stage 15, RNA in situ); (embryonic stage 14, RNA in situ); 2 more
- CG32500: (embryonic stage 14, RNA in situ); (embryonic stage 15, RNA in situ); 2 more
- COX5B: (embryonic stage 16, RNA in situ); (embryonic stage 14, RNA in situ); 2 more
- CG7248 (uncharacterized protein): (embryonic stage 14, RNA in situ); (embryonic stage 16, RNA in situ); 2 more
- CG32369: (embryonic stage 16, RNA in situ); (embryonic stage 15, RNA in situ); 2 more
- AP-1sigma: (embryonic stage 14, RNA in situ); (embryonic stage 13, RNA in situ); 2 more
- nmd: (embryonic stage 16, RNA in situ); (embryonic stage 14, RNA in situ); 2 more
- HHEX: (embryonic stage 13, RNA in situ); (embryonic stage 15, RNA in situ); 2 more
- CG31463: (embryonic stage 14, RNA in situ); (embryonic stage 13, RNA in situ); 2 more
- CG15347: (embryonic stage 13, RNA in situ); (embryonic stage 16, RNA in situ); 2 more
- CG16749: (embryonic stage 14, RNA in situ); (embryonic stage 15, RNA in situ); 2 more
- mRpL24: (embryonic stage 16, RNA in situ); (embryonic stage 15, RNA in situ); 2 more
- CG1273: (embryonic stage 13, RNA in situ); (embryonic stage 15, RNA in situ); 2 more
- BomBc2 (Bomanin Bicipital 2): (embryonic stage 16, RNA in situ); (embryonic stage 14, RNA in situ); 2 more
- Tsp42Ec: (embryonic stage 13, RNA in situ); (embryonic stage 15, RNA in situ); 2 more
- Jon65Aiv: (embryonic stage 14, RNA in situ); (embryonic stage 15, RNA in situ); 2 more
- CG10209: (embryonic stage 15, RNA in situ); (embryonic stage 14, RNA in situ); 2 more
- Decay: (embryonic stage 13, RNA in situ); (embryonic stage 16, RNA in situ); 2 more
- CG7992: (embryonic stage 14, RNA in situ); (embryonic stage 16, RNA in situ); 2 more
- ScpX: (embryonic stage 14, RNA in situ); (embryonic stage 16, RNA in situ); 2 more
- CG31233: (embryonic stage 14, RNA in situ); (embryonic stage 15, RNA in situ); 2 more
- ox: (embryonic stage 16, RNA in situ) PMID:11102369; (embryonic stage 17, RNA in situ) PMID:11102369
- Tre1: (embryonic stage 14, RNA in situ); (embryonic stage 13, RNA in situ); 2 more
- ND-42: (embryonic stage 16, RNA in situ); (embryonic stage 13, RNA in situ); 2 more
- CG15211 (uncharacterized protein): (embryonic stage 13, RNA in situ); (embryonic stage 16, RNA in situ); 2 more
- AIMP2: (embryonic stage 15, RNA in situ); (embryonic stage 14, RNA in situ); 2 more
- lambdaTry: (embryonic stage 13, RNA in situ); (embryonic stage 14, RNA in situ); 2 more
- Pepck2 (Phosphoenolpyruvate carboxykinase 2): (embryonic stage 14, RNA in situ); (embryonic stage 16, RNA in situ); 2 more
- Ugt35A1: (embryonic stage 13, RNA in situ); (embryonic stage 16, RNA in situ); 2 more
- LManV: (embryonic stage 14, RNA in situ); (embryonic stage 13, RNA in situ); 2 more
- cl: (embryonic stage 16, RNA in situ); (embryonic stage 15, RNA in situ); 2 more
- Got2: (embryonic stage 14, RNA in situ); (embryonic stage 13, RNA in situ); 2 more
- M6: (embryonic stage 15, RNA in situ); (embryonic stage 16, RNA in situ); 2 more
- Prx4: (embryonic stage 13, RNA in situ); (embryonic stage 14, RNA in situ); 2 more
- Nup107: (embryonic stage 13, RNA in situ); (embryonic stage 14, RNA in situ); 2 more
- Cbs: (embryonic stage 15, RNA in situ); (embryonic stage 16, RNA in situ); 2 more
- P58IPK (P58IPK): (embryonic stage 15, RNA in situ); (embryonic stage 13, RNA in situ); 2 more
- SLIRP1: (embryonic stage 15, RNA in situ); (embryonic stage 14, RNA in situ); 2 more
- NLaz: (embryonic stage 13, RNA in situ); (embryonic stage 16, RNA in situ); 2 more
- Mgstl (Microsomal glutathione S-transferase-like): (embryonic stage 13, RNA in situ); (embryonic stage 15, RNA in situ); 2 more
- CG34179: (embryonic stage 14, RNA in situ); (embryonic stage 16, RNA in situ); 2 more
- CG10962: (embryonic stage 15, RNA in situ); (embryonic stage 16, RNA in situ); 2 more
- p38b: (embryonic stage 16, RNA in situ); (embryonic stage 14, RNA in situ); 2 more
- RnrS: (embryonic stage 14, RNA in situ); (embryonic stage 13, RNA in situ); 2 more
- CG9568: (embryonic stage 16, RNA in situ); (embryonic stage 14, RNA in situ); 2 more
- GATAe: (embryonic stage 13, RNA in situ); (embryonic stage 14, RNA in situ); 2 more
- dve: (embryonic stage 15, RNA in situ); (embryonic stage 14, RNA in situ); 2 more
- mRpL9 (mitochondrial ribosomal protein L9): (embryonic stage 13, RNA in situ); (embryonic stage 16, RNA in situ); 2 more
- UK114: (embryonic stage 13, RNA in situ); (embryonic stage 16, RNA in situ); 2 more
- Ctr1B: (embryonic stage 13, RNA in situ); (embryonic stage 14, RNA in situ); 2 more
- mEFTs: (embryonic stage 16, RNA in situ); (embryonic stage 13, RNA in situ); 2 more
- Su(P): (embryonic stage 14, RNA in situ); (embryonic stage 16, RNA in situ); 2 more
- Gdap1: (embryonic stage 15, RNA in situ); (embryonic stage 13, RNA in situ); 2 more
- mRpS7: (embryonic stage 13, RNA in situ); (embryonic stage 15, RNA in situ); 2 more
- Daao2: (embryonic stage 16, RNA in situ); (embryonic stage 13, RNA in situ); 2 more
- PGS1: (embryonic stage 16, RNA in situ); (embryonic stage 14, RNA in situ); 2 more
- CG4839: (embryonic stage 14, RNA in situ); (embryonic stage 13, RNA in situ); 2 more
- Sk1: (embryonic stage 13, RNA in situ); (embryonic stage 14, RNA in situ); 2 more
- Idh3b: (embryonic stage 16, RNA in situ); (embryonic stage 14, RNA in situ); 2 more
- sens-2 (senseless-2): (embryonic stage 14, RNA in situ); (embryonic stage 15, RNA in situ); 2 more
- CG11151: (embryonic stage 15, RNA in situ); (embryonic stage 16, RNA in situ); 2 more
- alpha-Est1: (embryonic stage 15, RNA in situ); (embryonic stage 14, RNA in situ); 2 more
- LeuRS-m: (embryonic stage 13, RNA in situ); (embryonic stage 16, RNA in situ); 2 more
- CG6180: (embryonic stage 15, RNA in situ); (embryonic stage 14, RNA in situ); 2 more
- Bcs1: (embryonic stage 13, RNA in situ); (embryonic stage 14, RNA in situ); 2 more
- CG8010: (embryonic stage 13, RNA in situ); (embryonic stage 14, RNA in situ); 2 more
- CG32857: (embryonic stage 14, RNA in situ); (embryonic stage 13, RNA in situ); 2 more
- Muc55B: (embryonic stage 15, RNA in situ); (embryonic stage 14, RNA in situ); 2 more
- ERR: (embryonic stage 14, RNA in situ); (embryonic stage 16, RNA in situ); 2 more
- mRpS6 (mitochondrial ribosomal protein S6): (embryonic stage 16, RNA in situ); (embryonic stage 15, RNA in situ); 2 more
- mRpL1: (embryonic stage 16, RNA in situ); (embryonic stage 13, RNA in situ); 2 more
- CG7458: (embryonic stage 14, RNA in situ); (embryonic stage 15, RNA in situ); 2 more
- CG3420: (embryonic stage 14, RNA in situ); (embryonic stage 16, RNA in situ); 2 more
- RFeSP (Rieske iron-sulfur protein): (embryonic stage 16, RNA in situ); (embryonic stage 13, RNA in situ); 2 more
- ND-24: (embryonic stage 16, RNA in situ); (embryonic stage 14, RNA in situ); 2 more
- Cat: (embryonic stage 16, RNA in situ); (embryonic stage 15, RNA in situ); 2 more
- Sply: (embryonic stage 15, RNA in situ); (embryonic stage 13, RNA in situ); 2 more
- CG4781: (embryonic stage 13, RNA in situ); (embryonic stage 14, RNA in situ); 2 more
- CG11771: (embryonic stage 14, RNA in situ); (embryonic stage 16, RNA in situ); 2 more
- Kaz-m1: (embryonic stage 14, RNA in situ); (embryonic stage 15, RNA in situ); 2 more
- E2f1: (embryonic stage 15, RNA in situ); (embryonic stage 16, RNA in situ); 2 more
- CG7881: (embryonic stage 16, RNA in situ); (embryonic stage 13, RNA in situ); 2 more
- CG3860 (uncharacterized protein): (embryonic stage 15, RNA in situ); (embryonic stage 16, RNA in situ); 2 more
- yip2: (embryonic stage 15, RNA in situ); (embryonic stage 16, RNA in situ); 2 more
- ND-ACP: (embryonic stage 13, RNA in situ); (embryonic stage 14, RNA in situ); 2 more
- lncRNA:CR43836: (embryonic stage 16, RNA in situ); (embryonic stage 15, RNA in situ); 2 more
- CG8635: (embryonic stage 15, RNA in situ); (embryonic stage 14, RNA in situ); 2 more
- CG9084: (embryonic stage 13, RNA in situ); (embryonic stage 15, RNA in situ); 2 more
- Gclm: (embryonic stage 14, RNA in situ); (embryonic stage 16, RNA in situ); 2 more
- tsh: (embryonic stage 15, RNA in situ); (embryonic stage 16, RNA in situ); 2 more
- Jon65Aiii: (embryonic stage 13, RNA in situ); (embryonic stage 16, RNA in situ); 2 more
- bwa: (embryonic stage 16, RNA in situ); (embryonic stage 15, RNA in situ); 2 more
- Vha44: (embryonic stage 15, RNA in situ); (embryonic stage 16, RNA in situ); 2 more
- CG11961: (embryonic stage 15, RNA in situ); (embryonic stage 14, RNA in situ); 2 more
- stv: (embryonic stage 14, RNA in situ); (embryonic stage 13, RNA in situ); 2 more
- spir: (embryonic stage 16, RNA in situ); (embryonic stage 15, RNA in situ); 2 more
- CG30116: (embryonic stage 15, RNA in situ); (embryonic stage 13, RNA in situ); 2 more
- CG9119: (embryonic stage 16, RNA in situ); (embryonic stage 13, RNA in situ); 2 more
- galectin: (embryonic stage 15, RNA in situ); (embryonic stage 16, RNA in situ); 2 more
- CG15044: (embryonic stage 16, RNA in situ); (embryonic stage 14, RNA in situ); 2 more
- CG9360: (embryonic stage 13, RNA in situ); (embryonic stage 15, RNA in situ); 2 more
- ND-18: (embryonic stage 15, RNA in situ); (embryonic stage 13, RNA in situ); 2 more
- CG13102: (embryonic stage 14, RNA in situ); (embryonic stage 13, RNA in situ); 2 more
- CG31098: (embryonic stage 13, RNA in situ); (embryonic stage 14, RNA in situ); 2 more
- ATPsynF: (embryonic stage 15, RNA in situ); (embryonic stage 13, RNA in situ); 2 more
- EndoG: (embryonic stage 15, RNA in situ); (embryonic stage 16, RNA in situ); 2 more
- Hsdl2: (embryonic stage 15, RNA in situ); (embryonic stage 14, RNA in situ); 2 more
- Hacl (2-hydroxyacyl-CoA lyase): (embryonic stage 16, RNA in situ); (embryonic stage 15, RNA in situ); 2 more
- CG31300: (embryonic stage 16, RNA in situ); (embryonic stage 13, RNA in situ); 2 more
- CG9008: (embryonic stage 15, RNA in situ); (embryonic stage 16, RNA in situ); 2 more
- ZnT41F: (embryonic stage 14, RNA in situ); (embryonic stage 16, RNA in situ); 2 more
- CCT3: (embryonic stage 14, RNA in situ); (embryonic stage 13, RNA in situ); 2 more
- Muc18B (Mucin 18B): (embryonic stage 15, RNA in situ); (embryonic stage 16, RNA in situ); 2 more
- Galk: (embryonic stage 16, RNA in situ); (embryonic stage 14, RNA in situ); 2 more
- CG7702: (embryonic stage 15, RNA in situ); (embryonic stage 13, RNA in situ); 2 more
- CG11241: (embryonic stage 13, RNA in situ); (embryonic stage 14, RNA in situ); 2 more
- CG31323: (embryonic stage 13, RNA in situ); (embryonic stage 16, RNA in situ); 2 more
- CG43051: (embryonic stage 13, RNA in situ); (embryonic stage 15, RNA in situ); 2 more
- anox: (embryonic stage 15, RNA in situ); (embryonic stage 14, RNA in situ); 2 more
- BomS1: (embryonic stage 14, RNA in situ); (embryonic stage 13, RNA in situ); 2 more
- GstS1: (embryonic stage 15, RNA in situ); (embryonic stage 14, RNA in situ); 2 more
- SdhA: (embryonic stage 14, RNA in situ); (embryonic stage 15, RNA in situ); 2 more
- scu (scully): (embryonic stage 13, RNA in situ); (embryonic stage 14, RNA in situ); 2 more
- mRpS31: (embryonic stage 14, RNA in situ); (embryonic stage 16, RNA in situ); 2 more
- mRpL23: (embryonic stage 13, RNA in situ); (embryonic stage 14, RNA in situ); 2 more
- CG9673: (embryonic stage 15, RNA in situ); (embryonic stage 13, RNA in situ); 2 more
- CG8562 (uncharacterized protein): (embryonic stage 15, RNA in situ); (embryonic stage 14, RNA in situ); 2 more
- AMPdeam: (embryonic stage 14, RNA in situ); (embryonic stage 16, RNA in situ); 2 more
- Orct: (embryonic stage 16, RNA in situ); (embryonic stage 14, RNA in situ); 2 more
- GstZ1: (embryonic stage 16, RNA in situ); (embryonic stage 15, RNA in situ); 2 more
- Cyp4ad1: (embryonic stage 13, RNA in situ); (embryonic stage 15, RNA in situ); 2 more
- Vav: (embryonic stage 15, RNA in situ); (embryonic stage 14, RNA in situ); 2 more
- Vha36-1: (embryonic stage 13, RNA in situ); (embryonic stage 15, RNA in situ); 2 more
- ND-SGDH: (embryonic stage 14, RNA in situ); (embryonic stage 16, RNA in situ); 2 more
- Kdsr: (embryonic stage 13, RNA in situ); (embryonic stage 14, RNA in situ); 2 more
- CG4752: (embryonic stage 13, RNA in situ); (embryonic stage 14, RNA in situ); 2 more
- slmo: (embryonic stage 16, RNA in situ); (embryonic stage 14, RNA in situ); 2 more
- al: (embryonic stage 16, RNA in situ); (embryonic stage 13, RNA in situ); 2 more
- mRpS29: (embryonic stage 15, RNA in situ); (embryonic stage 16, RNA in situ); 2 more
- Acbp2: (embryonic stage 15, RNA in situ); (embryonic stage 13, RNA in situ); 2 more
- CG3699: (embryonic stage 13, RNA in situ); (embryonic stage 14, RNA in situ); 2 more
- GstO3: (embryonic stage 16, RNA in situ); (embryonic stage 15, RNA in situ); 2 more
- CG18249: (embryonic stage 15, RNA in situ); (embryonic stage 16, RNA in situ); 2 more
- NK7.1: (embryonic stage 14, RNA in situ); (embryonic stage 13, RNA in situ); 2 more
- Tsp29Fa: (embryonic stage 14, RNA in situ); (embryonic stage 16, RNA in situ); 2 more
- CG17841: (embryonic stage 15, RNA in situ); (embryonic stage 13, RNA in situ); 2 more
- dnk: (embryonic stage 16, RNA in situ); (embryonic stage 14, RNA in situ); 2 more
- alpha-Est4: (embryonic stage 15, RNA in situ); (embryonic stage 16, RNA in situ); 2 more
- CG33502: (embryonic stage 13, RNA in situ); (embryonic stage 15, RNA in situ); 2 more
- Cyp9b2: (embryonic stage 14, RNA in situ); (embryonic stage 13, RNA in situ); 2 more
- CG11367: (embryonic stage 16, RNA in situ); (embryonic stage 14, RNA in situ); 2 more
- CG34376: (embryonic stage 13, RNA in situ); (embryonic stage 16, RNA in situ); 2 more
- p38a: (embryonic stage 16, RNA in situ); (embryonic stage 15, RNA in situ); 2 more
- PCNA: (embryonic stage 14, RNA in situ); (embryonic stage 13, RNA in situ); 2 more
- mAcon1: (embryonic stage 13, RNA in situ); (embryonic stage 14, RNA in situ); 2 more
- lace: (embryonic stage 16, RNA in situ); (embryonic stage 14, RNA in situ); 2 more
- CG3939: (embryonic stage 14, RNA in situ); (embryonic stage 15, RNA in situ); 2 more
- CG7970: (embryonic stage 16, RNA in situ); (embryonic stage 15, RNA in situ); 2 more
- Alp6: (embryonic stage 16, RNA in situ); (embryonic stage 13, RNA in situ); 2 more
- ND-B14: (embryonic stage 14, RNA in situ); (embryonic stage 15, RNA in situ); 2 more
- CG8785: (embryonic stage 16, RNA in situ); (embryonic stage 13, RNA in situ); 2 more
- Sod1: (embryonic stage 14, RNA in situ); (embryonic stage 13, RNA in situ); 2 more
- Agpat4: (embryonic stage 13, RNA in situ); (embryonic stage 15, RNA in situ); 2 more
- CG11686: (embryonic stage 13, RNA in situ); (embryonic stage 16, RNA in situ); 2 more
- Mal-A3: (embryonic stage 13, RNA in situ); (embryonic stage 15, RNA in situ); 2 more
- CG13284: (embryonic stage 16, RNA in situ); (embryonic stage 13, RNA in situ); 2 more
- Vha26: (embryonic stage 15, RNA in situ); (embryonic stage 14, RNA in situ); 2 more
- tkv: (embryonic stage 16, RNA in situ); (embryonic stage 13, RNA in situ); 2 more
- exex: (embryonic stage 16, RNA in situ); (embryonic stage 14, RNA in situ); 2 more
- GstO2: (embryonic stage 15, RNA in situ); (embryonic stage 16, RNA in situ); 2 more
- CG9451: (embryonic stage 13, RNA in situ); (embryonic stage 15, RNA in situ); 2 more
- Cox10: (embryonic stage 16, RNA in situ); (embryonic stage 15, RNA in situ); 2 more
- CG7714 (uncharacterized protein): (embryonic stage 16, RNA in situ); (embryonic stage 15, RNA in situ); 2 more
- CNT2: (embryonic stage 13, RNA in situ); (embryonic stage 14, RNA in situ); 2 more
- Traf-like: (embryonic stage 15, RNA in situ); (embryonic stage 14, RNA in situ); 2 more
- Spn55B: (embryonic stage 15, RNA in situ); (embryonic stage 14, RNA in situ); 2 more
- nclb: (embryonic stage 15, RNA in situ); (embryonic stage 16, RNA in situ); 2 more
- CG5849: (embryonic stage 13, RNA in situ); (embryonic stage 15, RNA in situ); 2 more
- CG9394: (embryonic stage 16, RNA in situ); (embryonic stage 15, RNA in situ); 2 more
- AstC: (embryonic stage 14, RNA in situ); (embryonic stage 16, RNA in situ); 2 more
- Uqcc1: (embryonic stage 14, RNA in situ); (embryonic stage 13, RNA in situ); 2 more
- CG10650: (embryonic stage 15, RNA in situ); (embryonic stage 16, RNA in situ); 2 more
- CG30160: (embryonic stage 15, RNA in situ); (embryonic stage 13, RNA in situ); 2 more
- Cyt-c-p (Cytochrome c proximal): (embryonic stage 14, RNA in situ); (embryonic stage 16, RNA in situ); 2 more
- CG7227: (embryonic stage 15, RNA in situ); (embryonic stage 13, RNA in situ); 2 more
- CG17032: (embryonic stage 15, RNA in situ); (embryonic stage 13, RNA in situ); 2 more
- kcc: (embryonic stage 15, RNA in situ); (embryonic stage 14, RNA in situ); 2 more
- Tsp42Eb: (embryonic stage 16, RNA in situ); (embryonic stage 13, RNA in situ); 2 more
- Gabat (gamma-aminobutyric acid transaminase): (embryonic stage 15, RNA in situ); (embryonic stage 16, RNA in situ); 2 more
- Chchd3: (embryonic stage 14, RNA in situ); (embryonic stage 16, RNA in situ); 2 more
- yip7: (embryonic stage 13, RNA in situ); (embryonic stage 14, RNA in situ); 2 more
- CG43693: (embryonic stage 14, RNA in situ); (embryonic stage 16, RNA in situ); 2 more
- CG17633: (embryonic stage 14, RNA in situ); (embryonic stage 16, RNA in situ); 2 more
- CG31431: (embryonic stage 14, RNA in situ); (embryonic stage 15, RNA in situ); 2 more
- alpha-Est5: (embryonic stage 13, RNA in situ); (embryonic stage 14, RNA in situ); 2 more
- Daao1 (D-amino acid oxidase 1): (embryonic stage 14, RNA in situ); (embryonic stage 15, RNA in situ); 2 more
- mex1: (embryonic stage 13, RNA in situ); (embryonic stage 16, RNA in situ); 2 more
- CG4679: (embryonic stage 14, RNA in situ); (embryonic stage 15, RNA in situ); 2 more
- Cndp2: (embryonic stage 14, RNA in situ); (embryonic stage 16, RNA in situ); 2 more
